Organism: Mus musculus
Source: miRecords validated targets

Validated targets (1):
- Timp3 (tissue inhibitor of metalloproteinase 3): PMID 20023698

microRNA: mmu-miR-181b
